Organism: Homo sapiens
Source: Probes & Drugs

Targets (8):
- ADRA1A (adrenoceptor alpha 1A): biochemical pActivity 8.3; cellular pActivity 8.29
- ADRA1B (adrenoceptor alpha 1B): biochemical pActivity 9.09
- ADRA1D (adrenoceptor alpha 1D): biochemical pActivity 9.09
- ADRA2A (adrenoceptor alpha 2A): biochemical pActivity 6.17
- ADRA2B (adrenoceptor alpha 2B): biochemical pActivity 6.17
- ADRA2C (adrenoceptor alpha 2C): biochemical pActivity 6.17
- CSN2 (casein beta): biochemical pActivity 9.57
- HTR1A (5-hydroxytryptamine receptor 1A): biochemical pActivity 5.16

Compound: Cyclazosin hydrochloride
